# phospholipase C-activating G protein-coupled acetylcholine receptor signaling pathway

Organism: Bos taurus
Source: Gene Ontology annotations
Aspect: biological process
Evidence codes: IEA electronic annotation

A phospholipase C-activating G protein-coupled receptor signaling pathway initiated by acetylcholine binding to its receptor on the surface of a target cell, and ending with the regulation of a downstream cellular process, e.g. transcription.

Genes annotated directly (3):
- PRKCB (protein kinase C beta): involved in, IEA
- A0AAA9S9T4: involved in, IEA
- GNA11 (G protein subunit alpha 11): involved in, IEA

Identifier: GO:0007207
Synonyms: activation of phospholipase C activity by muscarinic acetylcholine receptor signalling pathway; muscarinic receptor signaling pathway via activation of PLC; phospholipase C-activating G-protein coupled acetylcholine receptor signaling pathway
Parent terms: is a phospholipase C-activating G protein-coupled receptor signaling pathway; is a G protein-coupled acetylcholine receptor signaling pathway
